Disease: renal cell carcinoma
Species: Xenopus tropicalis
Database: Alliance of Genome Resources disease annotations
Description: A renal carcinoma that has material basis in the lining of the proximal convoluted renal tubule of the kidney.
Identifier: DOID:4450
Synonyms: adenocarcinoma of kidney; chromophil renal cell carcinoma; Grawitz tumor; hypernephroid carcinoma; hypernephroid carcinomas; hypernephroma
Parent terms: is a adenocarcinoma; is a renal carcinoma
Child terms with annotated genes: hereditary renal cell carcinoma (1); papillary renal cell carcinoma (3); clear cell renal cell carcinoma (39); chromophobe renal cell carcinoma (1)
Evidence codes: IEA electronic annotation

Associated genes (220):
- frs2: marker via orthology, IEA based on FRS2 (Hsa)
- XB5873751: marker via orthology, IEA based on NNMT (Hsa)
- pld2: marker via orthology, IEA based on PLD2 (Hsa)
- cav1: marker via orthology, IEA based on CAV1 (Hsa)
- rela: marker via orthology, IEA based on RELA (Hsa)
- sfrp1: marker via orthology, IEA based on SFRP1 (Hsa)
- LOC100488536: marker via orthology, IEA based on HAVCR1 (Hsa) | implicated via orthology, IEA based on HAVCR2 (Hsa)
- bsg (basigin (Ok blood group)): marker via orthology, IEA based on BSG (Hsa)
- insr: marker via orthology, IEA based on INSR (Hsa)
- cdk2: implicated via orthology, IEA based on CDK2 (Hsa)
- pdgfra: marker via orthology, IEA based on PDGFRA (Hsa)
- LOC100494927: marker via orthology, IEA based on SPINK1 (Hsa)
- mthfr: implicated via orthology, IEA based on MTHFR (Hsa)
- akt1 (AKT serine/threonine kinase 1): marker via orthology, IEA based on AKT1 (Hsa)
- egln3: implicated via orthology, IEA based on EGLN3 (Hsa)
- myc: marker via orthology, IEA based on MYC (Hsa), Myc (Rno)
- comt: implicated via orthology, IEA based on COMT (Hsa)
- epas1: marker via orthology, IEA based on Epas1 (Rno)
- smad4: marker via orthology, IEA based on SMAD4 (Hsa)
- st14: marker via orthology, IEA based on ST14 (Hsa)
- LOC100496871: marker via orthology, IEA based on NNMT (Hsa)
- txnip: implicated via orthology, IEA based on Txnip (Rno)
- mok: marker via orthology, IEA based on MOK (Hsa)
- cdk4: marker via orthology, IEA based on CDK4 (Hsa)
- cdkn2b: implicated via orthology, IEA based on CDKN2A (Hsa), Cdkn2b (Rno)
- LOC100489735 (matrix metalloproteinase-18): implicated via orthology, IEA based on MMP3 (Hsa)
- pnmt.2: marker via orthology, IEA based on NNMT (Hsa)
- pik3r1: marker via orthology, IEA based on PIK3R1 (Hsa)
- timp1 (TIMP metallopeptidase inhibitor 1): marker via orthology, IEA based on TIMP1 (Hsa)
- pfas: marker via orthology, IEA based on PFAS (Hsa)
- cad: marker via orthology, IEA based on Cad (Rno)
- LOC101735031: marker via orthology, IEA based on NNMT (Hsa)
- ppat (phosphoribosyl pyrophosphate amidotransferase): marker via orthology, IEA based on Ppat (Rno)
- tnf: implicated via orthology, IEA based on TNF (Hsa)
- LOC100135405: implicated via orthology, IEA based on COMT (Hsa)
- abcg2 (ATP binding cassette subfamily G member 2 (Junior blood group)): implicated via orthology, IEA based on ABCG2 (Hsa)
- bmp7 (bone morphogenetic protein 7, gene 1): marker via orthology, IEA based on BMP7 (Hsa)
- tlr9: marker via orthology, IEA based on TLR9 (Hsa)
- il4r: implicated via orthology, IEA based on IL4R (Hsa)
- pnmtl: marker via orthology, IEA based on NNMT (Hsa)
- lep: marker via orthology, IEA based on LEP (Hsa)
- pdpn: marker via orthology, IEA based on PDPN (Hsa)
- nme2: marker via orthology, IEA based on NME1 (Hsa)
- btg2: marker via orthology, IEA based on BTG2 (Hsa)
- birc5: marker via orthology, IEA based on BIRC5 (Hsa)
- kdm4c: implicated via orthology, IEA based on KDM4C (Hsa)
- map2k1: implicated via orthology, IEA based on MAP2K1 (Hsa)
- flcn: implicated via orthology, IEA based on FLCN (Hsa), Flcn (Rno)
- pdgfrb: implicated via orthology, IEA based on PDGFRB (Hsa)
- kdm6b: marker via orthology, IEA based on KDM6B (Hsa)
- ptgs2 (prostaglandin-endoperoxide synthase 2): marker via orthology, IEA based on PTGS2 (Hsa); IEA based on Ptgs2 (Rno)
- LOC100492889: marker via orthology, IEA based on NNMT (Hsa)
- timp4: marker via orthology, IEA based on TIMP4 (Hsa)
- tp73: implicated via orthology, IEA based on TP73 (Hsa)
- LOC100491215: marker via orthology, IEA based on NNMT (Hsa)
- mgp: marker via orthology, IEA based on MGP (Hsa)
- fgf2: marker via orthology, IEA based on FGF2 (Hsa)
- bmp4: marker via orthology, IEA based on BMP4 (Hsa)
- gstm1: implicated via orthology, IEA based on GSTM1 (Hsa)
- LOC100492062: marker via orthology, IEA based on NNMT (Hsa)
- timp2: marker via orthology, IEA based on TIMP2 (Hsa)
- smarcc1: marker via orthology, IEA based on SMARCC1 (Hsa)
- LOC100485347: marker via orthology, IEA based on KLK6 (Hsa)
- msh2: marker via orthology, IEA based on MSH2 (Hsa)
- tnfrsf10b: marker via orthology, IEA based on TNFRSF10A (Hsa)
- anxa2: marker via orthology, IEA based on Anxa2 (Rno)
- mmp1: implicated via orthology, IEA based on MMP1 (Hsa)
- igf1r: marker via orthology, IEA based on Igf1r (Rno)
- egfr: marker via orthology, IEA based on EGFR (Hsa)
- vwf: marker via orthology, IEA based on VWF (Hsa)
- LOC100491548: marker via orthology, IEA based on NNMT (Hsa)
- LOC101731924: marker via orthology, IEA based on NNMT (Hsa)
- hnf1a: implicated via orthology, IEA based on HNF1A (Hsa)
- atp5mc2: implicated via orthology, IEA based on ATP5MC2 (Hsa)
- ctnna1: marker via orthology, IEA based on CTNNA1 (Hsa)
- LOC101730710: marker via orthology, IEA based on GSTP1 (Hsa)
- arnt (aryl hydrocarbon receptor nuclear translocator): implicated via orthology, IEA based on ARNT (Hsa)
- agtr2: marker via orthology, IEA based on AGTR2 (Hsa)
- apcs.3: marker via orthology, IEA based on CRP (Hsa)
- vhl: implicated via orthology, IEA based on VHL (Hsa)
- casp3.2: marker via orthology, IEA based on CASP3 (Hsa)
- slc49a4: implicated via orthology, IEA based on SLC49A4 (Hsa)
- pmepa1: marker via orthology, IEA based on PMEPA1 (Hsa)
- cyp1a1 (cytochrome P450 family 1 subfamily A member 1): implicated via orthology, IEA based on CYP1A1 (Hsa) | marker via orthology, IEA based on CYP1A1 (Hsa), Cyp1a1 (Rno)
- ca9: implicated via orthology, IEA based on CA9 (Hsa) | marker via orthology, IEA based on CA9 (Hsa)
- tsc2: implicated via orthology, IEA based on Tsc2 (Rno)
- kdm6a (lysine demethylase 6A): marker via orthology, IEA based on KDM6A (Hsa)
- comt.2: implicated via orthology, IEA based on COMT (Hsa)
- LOC100490385: marker via orthology, IEA based on GSTP1 (Hsa)
- cd44: marker via orthology, IEA based on CD44 (Hsa)
- cdkn1b: marker via orthology, IEA based on CDKN1B (Hsa)
- LOC100491214: implicated via orthology, IEA based on MMP3 (Hsa)
- LOC100491049: marker via orthology, IEA based on NNMT (Hsa)
- LOC100491286: marker via orthology, IEA based on NNMT (Hsa)
- LOC100491384: marker via orthology, IEA based on NNMT (Hsa)
- hnf1b: implicated via orthology, IEA based on HNF1B (Hsa)
- LOC108645664: marker via orthology, IEA based on NNMT (Hsa)
- LOC108645503: marker via orthology, IEA based on NNMT (Hsa)
- ogg1: marker via orthology, IEA based on Ogg1 (Rno) | implicated via orthology, IEA based on OGG1 (Hsa)
- XB5945007: marker via orthology, IEA based on NNMT (Hsa)
- dll4 (delta-like 4): marker via orthology, IEA based on DLL4 (Hsa)
- bmp6: marker via orthology, IEA based on BMP6 (Hsa)
- LOC100497944: marker via orthology, IEA based on NNMT (Hsa)
- erbb4: marker via orthology, IEA based on ERBB4 (Hsa)
- tfe3: implicated via orthology, IEA based on TFE3 (Hsa)
- kank1: marker via orthology, IEA based on KANK1 (Hsa)
- anxa1.3: marker via orthology, IEA based on Anxa1 (Rno)
- stat3.2: implicated via orthology, IEA based on STAT3 (Hsa) | marker via orthology, IEA based on STAT3 (Hsa)
- ccnb1: marker via orthology, IEA based on CCNB1 (Hsa)
- ctla4: implicated via orthology, IEA based on CTLA4 (Hsa)
- nf2: implicated via orthology, IEA based on Nf2 (Mmu)
- mhc2-dab: implicated via orthology, IEA based on HLA-DRB1 (Hsa)
- rnf139: implicated via orthology, IEA based on RNF139 (Hsa)
- fas (Fas cell surface death receptor): implicated via orthology, IEA based on FAS (Hsa)
- XB5846730: marker via orthology, IEA based on NNMT (Hsa)
- egln2: implicated via orthology, IEA based on EGLN2 (Hsa)
- jun: marker via orthology, IEA based on JUN (Hsa)
- mapk1: implicated via orthology, IEA based on MAPK1 (Hsa)
- LOC101733847: marker via orthology, IEA based on NNMT (Hsa)
- thra (thyroid hormone receptor alpha): implicated via orthology, IEA based on THRA (Hsa)
- LOC100497323: marker via orthology, IEA based on NNMT (Hsa)
- xrcc1: implicated via orthology, IEA based on XRCC1 (Hsa)
- timp3: marker via orthology, IEA based on TIMP3 (Hsa)
- LOC100491890: marker via orthology, IEA based on NNMT (Hsa)
- gsr: marker via orthology, IEA based on GSR (Hsa)
- pbrm1: implicated via orthology, IEA based on PBRM1 (Hsa)
- ghrh: implicated via orthology, IEA based on GHRH (Hsa)
- pcna: marker via orthology, IEA based on PCNA (Hsa)
- rassf1: implicated via orthology, IEA based on RASSF1 (Hsa)
- XB5821669: marker via orthology, IEA based on NNMT (Hsa)
- tymp: marker via orthology, IEA based on TYMP (Hsa)
- birc2 (baculoviral IAP repeat containing 2): marker via orthology, IEA based on BIRC2 (Hsa); IEA based on BIRC3 (Hsa)
- cdh1: implicated via orthology, IEA based on CDH1 (Hsa)
- thrb (thyroid hormone receptor, beta): implicated via orthology, IEA based on THRB (Hsa)
- mtor: marker via orthology, IEA based on MTOR (Hsa)
- ccnb1.2: marker via orthology, IEA based on CCNB1 (Hsa)
- tp53: marker via orthology, IEA based on TP53 (Hsa)
- angpt1: marker via orthology, IEA based on ANGPT1 (Hsa)
- crp.1: marker via orthology, IEA based on CRP (Hsa)
- anxa1: marker via orthology, IEA based on Anxa1 (Rno)
- xiap: marker via orthology, IEA based on XIAP (Hsa)
- erbb2: marker via orthology, IEA based on ERBB2 (Hsa)
- csf1r: implicated via orthology, IEA based on CSF1R (Hsa)
- c4a: implicated via orthology, IEA based on C4A (Hsa), C4B (Hsa)
- timd4: marker via orthology, IEA based on HAVCR1 (Hsa)
- adgrb1: marker via orthology, IEA based on ADGRB1 (Hsa)
- LOC100496615: marker via orthology, IEA based on ANG (Hsa)
- nr3c1: implicated via orthology, IEA based on NR3C1 (Hsa) | marker via orthology, IEA based on NR3C1 (Hsa)
- inmt: marker via orthology, IEA based on NNMT (Hsa)
- nnmt: marker via orthology, IEA based on NNMT (Hsa)
- fn1: marker via orthology, IEA based on FN1 (Hsa)
- ctnnb1 (catenin beta 1): marker via orthology, IEA based on CTNNB1 (Hsa)
- LOC116412074: marker via orthology, IEA based on NNMT (Hsa)
- vegfa: marker via orthology, IEA based on VEGFA (Hsa)
- fto: implicated via orthology, IEA based on FTO (Hsa)
- hif1a: marker via orthology, IEA based on HIF1A (Hsa)
- crp.2: marker via orthology, IEA based on CRP (Hsa)
- pdcd1: marker via orthology, IEA based on PDCD1 (Hsa)
- XB5771954: marker via orthology, IEA based on NNMT (Hsa)
- LOC100485680: marker via orthology, IEA based on NNMT (Hsa)
- apc: implicated via orthology, IEA based on APC (Hsa)
- sparc: marker via orthology, IEA based on SPARC (Hsa)
- agtr1: marker via orthology, IEA based on AGTR1 (Hsa)
- skp2: marker via orthology, IEA based on SKP2 (Hsa)
- met: implicated via orthology, IEA based on MET (Hsa)
- gstt1: implicated via orthology, IEA based on GSTT1 (Hsa)
- bcl2l1: marker via orthology, IEA based on BCL2L1 (Hsa)
- tgfb1: marker via orthology, IEA based on TGFB1 (Hsa) | implicated via orthology, IEA based on TGFB1 (Hsa)
- aurka: marker via orthology, IEA based on AURKA (Hsa)
- kit (KIT proto-oncogene receptor tyrosine kinase): implicated via orthology, IEA based on KIT (Hsa)
- LOC105948365: implicated via orthology, IEA based on IL4R (Hsa)
- apcs.2: marker via orthology, IEA based on CRP (Hsa)
- mmp9.2: marker via orthology, IEA based on MMP9 (Hsa)
- ptgs1: marker via orthology, IEA based on Ptgs1 (Rno)
- LOC100485189 (trypsin): marker via orthology, IEA based on KLK6 (Hsa)
- vegfb: marker via orthology, IEA based on VEGFA (Hsa)
- mlh1 (mutL homolog 1): marker via orthology, IEA based on MLH1 (Hsa)
- pten: marker via orthology, IEA based on PTEN (Hsa); IEA based on PTEN (Hsa), Pten (Rno)
- LOC100485824: marker via orthology, IEA based on NNMT (Hsa)
- bak1: marker via orthology, IEA based on BAK1 (Hsa)
- amacr: marker via orthology, IEA based on AMACR (Hsa)
- LOC101732468: implicated via orthology, IEA based on HAVCR2 (Hsa) | marker via orthology, IEA based on HAVCR1 (Hsa)
- cdh3: implicated via orthology, IEA based on CDH1 (Hsa)
- alb: marker via orthology, IEA based on AFP (Hsa)
- tf: implicated via orthology, IEA based on LTF (Hsa)
- manf: implicated via orthology, IEA based on MANF (Hsa)
- ccnd1: implicated via orthology, IEA based on CCND1 (Hsa)
- mmp2: marker via orthology, IEA based on MMP2 (Hsa)
- fhit: marker via orthology, IEA based on FHIT (Hsa)
- fgfr1: marker via orthology, IEA based on FGFR1 (Hsa)
- LOC100497161: marker via orthology, IEA based on NNMT (Hsa)
- lnpep: marker via orthology, IEA based on LNPEP (Hsa)
- wif1: implicated via orthology, IEA based on WIF1 (Hsa)
- jup: implicated via orthology, IEA based on JUP (Hsa)
- ccne1: marker via orthology, IEA based on CCNE1 (Hsa)
- LOC100485981 (nicotinamide N-methyltransferase): marker via orthology, IEA based on NNMT (Hsa)
- muc1: marker via orthology, IEA based on MUC1 (Hsa)
- nrp1: marker via orthology, IEA based on NRP1 (Hsa)
- XB5814630: marker via orthology, IEA based on NNMT (Hsa)
- XB5802829: marker via orthology, IEA based on ANG (Hsa)
- rb1 (retinoblastoma 1): marker via orthology, IEA based on RB1 (Hsa)
- kras: marker via orthology, IEA based on KRAS (Hsa)
- bad: marker via orthology, IEA based on BAD (Hsa)
- LOC100497639 (nicotinamide N-methyltransferase): marker via orthology, IEA based on NNMT (Hsa)
- LOC100493051: marker via orthology, IEA based on NNMT (Hsa)
- XB5846576 (provisional ortholog of nicotinamide N-methyltransferase): marker via orthology, IEA based on NNMT (Hsa)
- egln1: implicated via orthology, IEA based on EGLN1 (Hsa)
- mett: marker via orthology, IEA based on NNMT (Hsa)
- bcl2: implicated via orthology, IEA based on BCL2 (Hsa) | marker via orthology, IEA based on BCL2 (Hsa)
- tert: marker via orthology, IEA based on TERT (Hsa)
- kcnh1: marker via orthology, IEA based on KCNH1 (Hsa)
- wnt11: marker via orthology, IEA based on WNT11 (Hsa)
- LOC100487533: marker via orthology, IEA based on KLK6 (Hsa)
- kdrl: marker via orthology, IEA based on FLT1 (Hsa)
- tnfrsf1a: marker via orthology, IEA based on TNFRSF1A (Hsa)
- smad2: marker via orthology, IEA based on SMAD2 (Hsa)
- cdc14b: marker via orthology, IEA based on CDC14B (Hsa)
- stat3: marker via orthology, IEA based on STAT3 (Hsa) | implicated via orthology, IEA based on STAT3 (Hsa)
- LOC100492223: marker via orthology, IEA based on NNMT (Hsa)
- pak1 (p21 protein (Cdc42/Rac)-activated kinase 1): marker via orthology, IEA based on PAK1 (Hsa)

Further genes annotated to more specific terms (29):
ackr3, atp5pb, atp5po, bax, cxcl12, cxcr2, cxcr4, ddr1, eng, ep300, f2, gata1, gata2, iscu, kat8, LOC100491547, map3k8, pak4, pak6, pdgfb, prcc, setd2, smarcb1, srsf1, srsf2,
srsf4, srsf5, srsf6, srsf7
